PPM1L
Homo sapiens, miEAA, NPInter mature

microRNAs (5):
hsa-miR-138-2-3p, hsa-miR-141-3p, hsa-miR-200a-3p, hsa-miR-409-3p, hsa-miR-488-3p
